GO term: dolichol kinase activity
Species: Bos taurus
Database: Gene Ontology annotations
Description: Catalysis of the reaction: CTP + dolichol = CDP + dolichyl phosphate.
Identifier: GO:0004168
Parent terms: is a kinase activity; is a phosphotransferase activity, alcohol group as acceptor
Aspect: molecular function
Evidence codes: IBA biological aspect of ancestor; IEA electronic annotation; ISS sequence or structural similarity

Genes annotated directly (1):
- DOLK (dolichol kinase): enables, IEA; ISS; IBA
